Organism: Homo sapiens
Source: Harmonizome dataset WikiPathways Pathways 2014
Set type: pathway

Genes (30):
- BSG (basigin (Ok blood group))
- MMP1 (matrix metallopeptidase 1)
- MMP10 (matrix metallopeptidase 10)
- MMP11 (matrix metallopeptidase 11)
- MMP12 (matrix metallopeptidase 12)
- MMP13 (matrix metallopeptidase 13)
- MMP14 (matrix metallopeptidase 14)
- MMP15 (matrix metallopeptidase 15)
- MMP16 (matrix metallopeptidase 16)
- MMP17 (matrix metallopeptidase 17)
- MMP19 (matrix metallopeptidase 19)
- MMP2 (matrix metallopeptidase 2)
- MMP20 (matrix metallopeptidase 20)
- MMP21 (matrix metallopeptidase 21)
- MMP23B (matrix metallopeptidase 23B)
- MMP24 (matrix metallopeptidase 24)
- MMP25 (matrix metallopeptidase 25)
- MMP26 (matrix metallopeptidase 26)
- MMP27 (matrix metallopeptidase 27)
- MMP28 (matrix metallopeptidase 28)
- MMP3 (matrix metallopeptidase 3)
- MMP7 (matrix metallopeptidase 7)
- MMP8 (matrix metallopeptidase 8)
- MMP9 (matrix metallopeptidase 9)
- TCF20 (transcription factor 20)
- TIMP1 (TIMP metallopeptidase inhibitor 1)
- TIMP2 (TIMP metallopeptidase inhibitor 2)
- TIMP3 (TIMP metallopeptidase inhibitor 3)
- TIMP4 (TIMP metallopeptidase inhibitor 4)
- TNF (tumor necrosis factor)

Gene set: Matrix Metalloproteinases(Homo sapiens)
Link: http://www.wikipathways.org/instance/WP129_r72054
